Compound: gepirone
Species: Rattus norvegicus
Database: DrugCentral

Targets (7):
- Adra1a (adrenoceptor alpha 1A): pKi 5.62; gpcr
- Htr1f (5-hydroxytryptamine receptor 1F): pIC50 6.17; gpcr
- Htr1a (5-hydroxytryptamine receptor 1A): pKi 7.5; gpcr
- Adra1b (adrenoceptor alpha 1B): pKi 5.62; gpcr
- Adra1d (adrenoceptor alpha 1D): pKi 5.62; gpcr
- Htr1d (5-hydroxytryptamine receptor 1D): pIC50 6.17; gpcr
- Htr1b (5-hydroxytryptamine receptor 1B): pIC50 6.17; gpcr
